Set: GOMF_FRUCTOSE_BINDING
Species: Mus musculus
Database: MSigDB 2026.2.Mm, GO molecular function
Description: fructose binding
Exact source: GO:0070061

Members (7):
- Aldoa (aldolase A, fructose-bisphosphate)
- Aldob (aldolase B, fructose-bisphosphate)
- Clec4g (C-type lectin domain family 4, member g)
- Khk (ketohexokinase)
- Pfkl (phosphofructokinase, liver, B-type)
- Pfkm (phosphofructokinase, muscle)
- Slc2a5 (solute carrier family 2 (facilitated glucose transporter), member 5)
